GO term: polysaccharide biosynthetic process
Species: Caenorhabditis elegans
Database: Gene Ontology annotations
Description: The chemical reactions and pathways resulting in the formation of a polysaccharide, a polymer of many (typically more than 10) monosaccharide residues linked glycosidically.
Identifier: GO:0000271
Synonyms: glycan biosynthesis; glycan biosynthetic process; polysaccharide anabolism; polysaccharide biosynthesis; polysaccharide formation; polysaccharide synthesis
Parent terms: is a polysaccharide metabolic process; is a macromolecule biosynthetic process; is a carbohydrate biosynthetic process
Child terms with annotated genes: glucan biosynthetic process (7)
Aspect: biological process
Evidence codes: IBA biological aspect of ancestor; IGI genetic interaction

Genes annotated directly (1):
- glf-1 (Amine oxidase domain-containing protein): involved in, IGI with UniProtKB:P37747 PMID:15947206

Genes annotated directly: involved in, IBA (43):
oac-24, oac-23, oac-48, oac-59, oac-21, oac-43, oac-28, oac-26, oac-56, oac-35, oac-42, oac-58, oac-12, oac-15, oac-36, oac-19, oac-38, oac-41, oac-45, oac-44, oac-8, bus-1, oac-57, oac-34, oac-17,
oac-37, oac-22, oac-1, oac-49, oac-10, oac-30, oac-11, oac-16, oac-29, oac-51, rml-3, oac-40, oac-2, oac-13, oac-52, oac-25, oac-4, oac-27

Further genes annotated to more specific terms (7):
- agl-1 (Glycogen debranching enzyme)
- D1005.2 (UTP--glucose-1-phosphate uridylyltransferase)
- gsy-1 (Glycogen)
- gyg-1 (Glycogenin-1)
- gyg-2 (glycogenin glucosyltransferase)
- rml-1 (UTP--glucose-1-phosphate uridylyltransferase)
- T04A8.7 (1,4-alpha-glucan branching enzyme)
